# hyperphosphatemia

Organism: Homo sapiens
Source: Harmonizome dataset DISEASES Text-mining Gene-Disease Association Evidence Scores
Set type: disease
Association: gene-disease associations from automated text-mining of biomedical literature
Measurement: association by text-mining

Genes (100):
- PTH (parathyroid hormone)
- FGF23 (fibroblast growth factor 23)
- KL (klotho)
- GALNT3 (polypeptide N-acetylgalactosaminyltransferase 3)
- STX16 (syntaxin 16)
- ALPL (alkaline phosphatase, biomineralization associated)
- ALPG (alkaline phosphatase, germ cell)
- ALPP (alkaline phosphatase, placental)
- GNAS (GNAS complex locus)
- CASR (calcium sensing receptor)
- VDR (vitamin D receptor)
- AHSG (alpha 2-HS glycoprotein)
- PHEX (phosphate regulating endopeptidase X-linked)
- XPO4 (exportin 4)
- CYP27B1 (cytochrome P450 family 27 subfamily B member 1)
- ALB (albumin)
- MGP (matrix Gla protein)
- KNTC1 (kinetochore associated 1)
- RUNX2 (RUNX family transcription factor 2)
- SLC20A2 (solute carrier family 20 member 2)
- BGLAP (bone gamma-carboxyglutamate protein)
- SPP1 (secreted phosphoprotein 1)
- EMP1 (epithelial membrane protein 1)
- SLC34A1 (solute carrier family 34 member 1)
- FGF1 (fibroblast growth factor 1)
- GCM2 (GCM transcription factor 2)
- MEPE (matrix extracellular phosphoglycoprotein)
- SLC20A1 (solute carrier family 20 member 1)
- SFRP4 (secreted frizzled related protein 4)
- TLCD4 (TLC domain containing 4)
- SLC34A2 (solute carrier family 34 member 2)
- SAMD9 (sterile alpha motif domain containing 9)
- GALNT8 (polypeptide N-acetylgalactosaminyltransferase 8)
- SP7 (Sp7 transcription factor)
- MGAM (maltase-glucoamylase)
- STC1 (stanniocalcin 1)
- TNFRSF11B (TNF receptor superfamily member 11b)
- CALCA (calcitonin related polypeptide alpha)
- UBE2Q1 (ubiquitin conjugating enzyme E2 Q1)
- CHPF (chondroitin polymerizing factor)
- FOCAD (focadhesin)
- BMP2 (bone morphogenetic protein 2)
- CYP24A1 (cytochrome P450 family 24 subfamily A member 1)
- BMP7 (bone morphogenetic protein 7)
- GALNT13 (polypeptide N-acetylgalactosaminyltransferase 13)
- FBN2 (fibrillin 2)
- GALNT15 (polypeptide N-acetylgalactosaminyltransferase 15)
- TAGLN (transgelin)
- CA10 (carbonic anhydrase 10 (inactive))
- FGFR1 (fibroblast growth factor receptor 1)
- PDXP (pyridoxal phosphatase)
- GPRC6A (G protein-coupled receptor class C group 6 member A)
- PTHLH (parathyroid hormone like hormone)
- CRP (C-reactive protein)
- MB (myoglobin)
- GAS6 (growth arrest specific 6)
- SIX2 (SIX homeobox 2)
- GALNT12 (polypeptide N-acetylgalactosaminyltransferase 12)
- SFMBT1 (Scm like with four mbt domains 1)
- SLC17A1 (solute carrier family 17 member 1)
- TRPV5 (transient receptor potential cation channel subfamily V member 5)
- SDHD (succinate dehydrogenase complex subunit D)
- FBXL20 (F-box and leucine rich repeat protein 20)
- GALNT2 (polypeptide N-acetylgalactosaminyltransferase 2)
- EFNA5 (ephrin A5)
- GRB14 (growth factor receptor bound protein 14)
- GNA15 (G protein subunit alpha 15)
- B2M (beta-2-microglobulin)
- GNA11 (G protein subunit alpha 11)
- TRPV6 (transient receptor potential cation channel subfamily V member 6)
- FURIN (furin, paired basic amino acid cleaving enzyme)
- LRRC4C (leucine rich repeat containing 4C)
- STC2 (stanniocalcin 2)
- SOST (sclerostin)
- DMP1 (dentin matrix acidic phosphoprotein 1)
- CCDC34 (coiled-coil domain containing 34)
- ANXA7 (annexin A7)
- MTDH (metadherin)
- FGF7 (fibroblast growth factor 7)
- AP2B1 (adaptor related protein complex 2 subunit beta 1)
- WDHD1 (WD repeat and HMG-box DNA binding protein 1)
- FTH1 (ferritin heavy chain 1)
- FTL (ferritin light chain)
- TF (transferrin)
- MSX2 (msh homeobox 2)
- IBSP (integrin binding sialoprotein)
- IGF1 (insulin like growth factor 1)
- INS (insulin)
- GUSB (glucuronidase beta)
- TFAP2B (transcription factor AP-2 beta)
- PPA1 (inorganic pyrophosphatase 1)
- LYZ (lysozyme)
- SPTA1 (spectrin alpha, erythrocytic 1)
- ST6GALNAC1 (ST6 N-acetylgalactosaminide alpha-2,6-sialyltransferase 1)
- SLC25A20 (solute carrier family 25 member 20)
- TPD52 (tumor protein D52)
- B4GALNT1 (beta-1,4-N-acetyl-galactosaminyltransferase 1)
- ANGPTL3 (angiopoietin like 3)
- ACE (angiotensin I converting enzyme)
- AXL (AXL receptor tyrosine kinase)
